# AT5G63260 (part 4 of 4)

Organism: Arabidopsis thaliana
Source: AGRIS AtRegNet

DAP-seq targets, PMID 27203113, continued:
AT3G32980, AT2G39360, AT1G60995, AT1G16640, CSLA02, RRS1, AT1G36480, AT3G19390, AT5G08660, ddf2, AT3G32164, AT1G44020, AT5G54865, NHX6, AT2G22426, AT5G35880, GPDHp, TGA3, AT1G49310, TUB9, AT4G05616, AT5G07810, AT4G20200, AT5G26790, AT4G26950,
AT3G33109, AT2G21690, SCL1, WLIM2a, ZF14, AT1G11170, UBL5, AT4G25315, AT1G62120, AT1G77260, AT3G13650, AT3G22415, AT4G08176, AT3G20557, AT5G48660, AT4G32420, AT5G58880, MIR397a, AT4G25330, AT1G18470, AT1G62045, AT1G23201, AT5G03610, AT3G49150, AT1G19810,
AT5G35400, AT5G48680, AT4G07662, ARC5, AT1G16180, AT2G06410, AT1G80220, AT5G14995, PGM, AT4G31260, AT1G27200, WRKY15, NRB4, AT4G37090, AT1G28400, AT3G01750, RTL3, COAD, AT1G21340, RK1, AT1G71420, AT5G67020, AT1G71760, CYP722A1, AT5G51150,
AT2G40770, AT4G38730, CYP81D11, DCL1, ABCC11, AT1G30016, AT5G20110, AT2G41130, AT1G02210, AT5G58900, AT2G46250, WHY3, AT4G28840, HAT22, AT2G46915, AT3G26140, TRM31, LON4, AT4G24840, PUM3, AT3G14840, AT3G23930, AT1G48598, AT2G06780, VDAC4,
NOF1, AT2G05780, AT1G02260, AT3G11960, AT5G40020, PIP1C, GPAT1, ACT9, CYS1, AT5G13485, AT2G28120, MCA1, AT5G35950, AT2G40290, AT4G29680, FLK, HOS1, AT4G22580, AT2G43730, PHO1;H1, AT1G62030, AT2G30540, HB-1, AT5G27885, SBH1,
UMAMIT21, AT5G60530, AT5G15950, emb1273, AT5G60400, AT3G29153, AT3G17400, AT1G10280, AT1G69610, AT2G05950, ADSS, AT3G44790, AT2G02630, AT3G15351, AT5G17760, AT5G62300, CBL5, CPK1, DPD1, AT2G39320, AT4G10030, CH1, MYB118, HAT3, AT4G40045,
AT3G30710, AT5G11242, PYRD, AT3G27700, AT1G49840, AT4G14819, AT2G21080, AT1G70870, AT2G46930, TMN6, CYCP3;2, TPK1, AT2G25190, MFDX1, ACHT5, AT2G05200, AT1G50390, TOPII, MOB1-like, AT1G67950, OFP7, AT4G13572, ERCC1, AT3G13370, AT4G19500,
AT5G01732, UBP2, AT2G17830, MYB49, AT4G02480, GLTP1, SVL5, AT3G25640, OVA1, GUT1, AT1G33900, AT5G05130, DGK2, MIR402, TRM25, AT2G18876, DCL3, AT3G14452, ECB2, AT4G30660, AT5G05570, JOSL, AT3G16230, AT2G19360, DGAT2,
AT3G05540, PGK1, AT3G08030, AT5G12220, YUC8, AT3G11964, TAFII15, AT4G24110, AT5G17340, AT5G61950, AT4G14740, AT1G58590, AT5G28190, A/N-InvD, AT1G69910, AT5G46310, IRT3, AT5G33285, AT1G23830, APK1A, AT1G58602, AT5G32450, ATPMEPCRC, ATMND1, AT5G59330,
UGLYAH, AT4G04601, MEF20, AT2G39430, UMAMIT20, BBX13, AT4G14460, AT4G13040, AT3G59180, AT5G43196, AT5G11870, AT3G29634, AT1G12630, AT5G61800, SUS4, ELO3, HCF164, AT3G63233, AT3G53950, AT1G76010, PSAO, AT3G09405, AT2G41330, AT5G27750, AT4G32270,
AT1G79130, MIR842, AT3G17120, MTACP-1, WAT1, CHX3, CLPR1, AT5G15300, AT2G17540, SCO2, AT1G77930, AT1G65920, AT3G29779, AT1G24792, AT2G12320, AT2G02900, UGT72E1, AT2G13851, AT4G28650, AT4G29570, AT2G35290, MC8, AT3G52550, AT2G46780, RD22,
LOG3, AT1G20690, AT5G47400, AT4G08691, AT4G31350, EXPA5, AT5G10590, MAP70-2, BCCP2, AT1G18740, AT3G48860, AT5G16280, SNAP33, AT4G08640, MPK12, CLE42, AT4G22212, AT1G75060, MIR399a, AT1G64540, AT1G15190, AT1G70750, AT3G44710, PUR5, MLO11,
ZIP8, LAC6, INV-E, AT1G03030, CHR11, MCT1, AT4G32470, CENP-C, AT5G27220, AT3G03770, AT5G36290, AT4G09987, DRP3A, AT2G16690, AT5G48650, PRP40B, AT3G52520, MSRB9, AT3G43890, BG5, AT3G23080, UGT71B5, SERAT2;1, AT5G07650, MIR867,
AT1G42200, AT5G40830, AT5G40520, AT3G52700, AT2G25305, AT1G14710, THO1, AT4G38050, AT2G11150, AT4G07720, AT3G19530, AT1G22560, Phox2, NAC077, ERF8, AT3G54360, AT5G15700, AT1G09110, AT5G41400, AT2G34000, BTS, AT3G44010, TRX2, HA1, AT4G22980,
AT2G25975, BGAL12, AT2G47830, CYP704B1, AT4G12423, AT2G23160, AT1G64195, EICBP.B, KRP6, CYCA2;4, AT1G80020, AT1G48170, AT5G24890, HUB1, AT3G62422, FAB1C, CLC-B, CRF1, CHX9, AT4G20800, PLP9, AT4G28570, PEX12, ATR, FRS12,
AT2G28507, ACC2, BXL1, AT4G33110, OFP1, AT5G46890, AT2G29660, AT1G34030, UFO, FAS2, SYP42, AT2G33090, COBL2, AT5G59960, AT5G23910, AT1G28090, AT1G64010, AT2G21720, AT3G13350, CYP86A1, XEG113, AT3G48195, SIS, AT1G09040, EHD1,
AT5G53144, AT2G17530, CYP51G2, AT1G58110, AT3G06620, AT3G50050, AT5G23665, AT1G42703, DPE1, CAMS1, AT3G62270, AT3G08650, AT1G44830, AT1G69450, AT5G61990, EIF4A-2, MOS1, AT2G18220, ARF2, CHB3, NAP1;3, GA20OX5, AT4G34220, AT5G36190, HIPP27,
AT5G62800, GC1, AT1G43920, AT3G06610, AT5G44680, AT1G22660, PFD1, AAP5, AT5G51410, AT4G32272, AT5G51080, AT1G32570, AT1G35660, AT1G69280, TPR2, AT5G24350, AT5G19970, COB, AT4G12050, PSRP4, AT5G54145, RAT5, NIMIN-2, AT1G42924, AT4G04614,
AT5G51920, FACE2, AT1G55960, AT2G32210, AT2G12660, JMJ18, LARP1c, AT2G19010, 3BETAHSD/D2, AT5G36990, AT1G23180, AT1G19540, AT5G20800, AT3G62970, AT2G27140, ARR9, AT1G76994, UMAMIT22, AT4G00985, AT5G09461, AT5G53770, PRS, AT3G24750, MEE14, AT3G57160,
UGP2, AT5G42680, AT3G23370, AT1G45832, AT2G24280, MSL6, MYB90, AT3G25727, AT2G31990, CBSX6, AT4G19520, TET7, AT5G01210, AT2G46670, BGLU31, AT2G36140, AOS, AT2G23100, AKINBETA1, AT2G18890, SRF5, MBD7, AT2G25450, AARE, HEXO3,
LRX3, scpl31, AT3G17155, AT4G18282, RPT2, ATVPS33, AT4G18422, AT2G28540, AT1G29195, AT4G17940, emb2746, AT2G40460, AT2G26450, PHOT1, FIB2, ATK3, AT2G21905, SAG101, CSN6B, ESR1, NUDT17, PGM2, AT5G67200, AT3G42836, AT1G51300,
AT5G03490, AT5G17930, AT1G07280, AT1G03280, GATA20, ABO5, AT4G37553, AT1G32337, AT3G43315, AT5G25820, AT1G22030, AT1G74458, AT1G18460, AT5G22080, AT1G43387, AT2G02880, ANT1, AT5G45745, AT1G63105, AT1G34660, MRL7, AT2G25970, AT1G48210, ABCB28, AT2G12640,
QRT2, NIP3;1, AT1G11370, AT1G20760, GLR2.7, BLT, HDG8, AT1G75295, AT4G33985, CDF1, AT5G49370, AT1G17145, VIP1, AT2G06040, AT2G25360, AT1G76954, AT1G66020, EER4, EMB2719, AT1G79120, AT5G66770, AT4G11876, AT4G33420, AT1G36060, AT2G28085,
WAVE5, AT1G47340, AT4G13360, AT1G07690, AT1G77910, HB21, AT1G26320, AT4G21500, GFA2, AT5G24870, CCD7, ATU2AF65A, AT3G12730, AT4G36970, AT3G48030, AT5G62710, RGTA2, TET14, ALE1, AT1G48230, DML2, AT2G39130, AT2G40360, ARIA, NIK3,
CPK34, AT2G22900, AT5G52901, AT4G08540, AT1G29715, AT3G29077, GOA, ABCB18, MIR166f, ASPG1, AT3G44091, AT3G32110, AT1G29160, EPF1, ARA1, CER10, AT1G67350, CEL2, AT3G05155, AT4G05497, IQD22, AT1G28305, AT1G33550, AT5G27606, AT1G79170,
AT3G10130, AT2G01755, AT5G14720, AT2G41835, AT3G57400, AT3G14360, AGL34, B ALPHA, AT5G53500, LBO1, AT1G61667, NAC050, AT4G39760, DGK4, SQS1, KCS9, AT3G23060, AT5G55560, AT1G36200, AT5G26740, AT2G45540, AT5G12340, MPK18, MEF29, PMT5,
AT1G49850, AT3G29110, MIR166a, AT2G11165, RSH1, AT3G52360, AT5G01710, AT2G47120, SWEETIE, LCR68, AT4G16660, AT1G64355, AT5G53700, STP1, AT2G21340, AT5G20000, AT5G37170, AT1G02020, BGAL17, AT3G45510, TCP1, AT3G19250, CBL, ZF2, AT1G67240,
AT1G26290, AT2G38070, AT1G09280, AT2G43990, CM1, AT1G20360, AT3G14870, AT2G24250, AT1G06890, PTL, AT3G15830, PSK5, ACC1, AT4G22810, PRR1, AT3G53170, AT5G38760, AT3G44605, AT2G40200, AT4G21910, AT3G43352, TET5, AT5G55870, LHY, FTSH12,
QWRF3, VIM5, AT5G26190, AT1G77570, AT3G21338, E12A11, AT5G03590, AT3G03940, AT5G39471, EMB2729, AT3G51290, AT1G55840, AT2G15780, AT4G08690, AT4G17900, AT1G67865, AT3G15430, AT5G62140, LNG2, FAR4, AT2G17305, CRK1, AT4G13160, AT1G14345, NAC069,
AT4G02100, DJ1F, TRM15, AT4G07850, FTSZ2-2, AT5G45190, AT3G62097, G18E, NUA, MIR831, AT2G06880, MYB305, AT1G58410, AT4G37660, GASA1, RHB1A, DBP1, AT3G57600, AT1G21670, LCR39, AT2G40116, AT1G21835, AT3G54270, AT3G44235, AT1G32930,
AT1G48360, AT5G36015, APG7, AT1G57765, AT3G43722, AT5G12060, AT1G70400, DPA, AMT1;2, LON1, DML1, ACL5, PAP20, NAGS2, AFP2, IQD16, SPDS2, MPK14, AT3G28850, AT1G67870, AT3G52440, AT1G02150, EMB3144, AT5G11600, CAX1,
AT5G26912, AT4G14358, PRL, AT3G42796, AT3G47130, AT4G34630, AT2G16405, NCLPP7, AT1G34510, AT2G44930, AT4G27240, ATM1, PLA-I{beta]2, AT5G03560, AT3G52640, AT1G36940, BRH1, RHL41, PAP19, GAD4, CML11, AT4G20190, CYP709B1, AT5G22850, AT3G50505,
AT4G02690, AT1G35510, AT1G11960, AT3G22150, AT1G06020, BIP1, PUB8, AT5G12920, SNRK2.9, AT5G28253, AT3G54250, AT3G58210, AT2G34357, MYB92, MSL9, RLP29, AT5G14090, KP1, AT4G08630, AT1G55200, OFP13, PUM20, ABCC2, AT3G61820, AT1G48670,
CHX27, AT3G05620, TIC, ABO1, BRCC36B, AT5G43420, AT1G22350, AT2G34585, ERF2, AT2G42300, bZIP4, AT1G55964, GSL04, AT3G30212, AT5G60090, AT3G05340, AT5G27880, FRA1, AT2G30960, AT5G08480, AT4G16380, AT1G65490, AT3G02370, XRN4, MYB80,
AT5G32702, BST1, AT1G62550, FRS4, AT3G33080, AT3G01430, GR-RBP3, AT2G07580, bZIP58, PAD3, CYP71B22, AT1G21830, CMPG1, AT3G04330, AT1G79190, AT1G75620, AT4G03824, AT1G66070, AT1G20120, AT5G22794, AT1G62095, AT3G10350, BBX18, AT1G53625, AT1G15090,
SDG38, EMB1030, CVL1, AT1G27250, ROPGEF13, AT1G49090, AT5G22310, DIC2, AT5G08630, AT5G18590, MIR167c, AT5G21105, TRA2, ELF8, XTH17, AT4G13600, RGD3, AT5G09876, AT2G04070, DCP5, BETA-VPE, MES14, TMM, AT1G16310, TLP11,
ZW2, AT5G14210, AT2G40233, AT3G43500, MIR418, AT4G00940, ECT11, BZIP27, AT2G28080, AT4G32510, AT4G12290, ABCG22, AT1G36922, AUG7, AT4G12840, AT4G07915, AT5G38285, ARF3, AT4G26940, GATA6, AT5G56880, LACS3, GAF1, LigB, PG2,
AT1G67310, AT3G44180, AT1G49580, AT5G14580, AT5G38540, AT3G61090, AT1G68220, TUB8, AT1G44674, UMAMIT9, AT1G26330, AT2G44000, AT2G29360, MRPL11, CRT3, AT1G21780, SUT2, AT5G40860, AT3G47070, AT5G50410, MYB47, AT3G44935, AT5G37476, AT4G03120, AT1G04430,
TIC21, AT4G31410, MIR405a, LCR60, MIR823, AT5G37175, AT5G04980, AT5G03640, AT1G55070, AT5G56790, FRK1, mMDH2, COP1, AT3G42553, AT2G27340, AT3G49400, AT4G22165, AT3G24610, AT1G03270, AT5G51740, AT1G22010, EXPB6, DAZ1, AT4G13450, ABCI20,
AT1G08270, AT3G32047, AT5G18260, AT2G05830, AT2G30620, TES, LTPG2, ACA11, AT4G13590, CYP38, AT5G43240, AT4G23520, AT4G03230, AT3G58080, PMT6, SULTR3;1, AT5G64880, AGL16, NKS1, AT3G20930, AT1G73630, RIC2, AT1G33870, GSH1, AT4G39360,
AT3G17950, CDPK6, IRX1, BIG, AT4G14622, AT1G10890, AT3G08820, AT4G11400, BUG22, RR5, AT5G28160, AT5G12950, AT3G30718, AT3G56230, AT1G64618, CSY5, EBF2, AT5G35610, PEX6, AT3G28830, AT1G77500, SEX1, LAG13, AT4G05060, TT7,
IDL3, AT1G67785, PUB43, AT5G62660, CID12, TPPC, AT3G60920, Fes1A, AT2G39020, AUG6, AMT2, AT3G28820, ABS2, AT5G19257, PCR11, AT4G12580, AT1G78280, AT1G34042, AT2G24750, AT1G22180, AT3G32160, AT1G18810, UMAMIT25, AT1G29320, AT1G79160,
TOC159, AT5G65130, AT5G66815, AT3G22910, EM1, CDS4, AT4G01020, MCM6, AT1G76280, AT3G31440, CCP3, AT1G62760, DAR2, NRT2.2, AT2G29180, AT4G02055, TBL39, UMAMIT29, AT5G35580, AT2G17723, SUVH3, ORP4A, NCED9, emb1688, AT3G42115,
AT2G37435, AT1G09812, SVL1, AT2G24110, AT5G64030, UCP5, WRKY54, AT3G44400, AHL22, AT1G66860, AT5G60650, WIH1, AT2G46220, MAPKKK6, AT5G56530, AT3G28700, CYP96A14P, CAX3, COX15, BKI1, AT2G40910, AT4G27415, AT3G21330, AT1G56400, BLH1,
AT4G19160, APO1, AT4G21930, AT5G21110, AT1G65760, AT2G23321, AT2G36835, AT4G29035, AT2G30933, BIO2, AT2G35880, AT1G15010, AT5G14460, AT2G22482, AT1G55265, AT1G56660, PSL4, AT1G63206, AT2G47250, AT4G14746, AT4G14305, PSK6, AT3G09160, AT1G16620, AT5G14710,
PDE337, AT2G36520, SCR, AT5G11990, AT4G03916, WRKY48, AT2G25480, NAC005, CCB1, SCPL49, EMB2279, AT5G40810, RHA2B, AT3G32405, MYB14, AT2G39000, WRKY30, APM1, AT5G46874, AT1G75760, AT3G56770, AT2G21460, AT1G49475, TMN1, AT4G04375,
AT1G12500, DRIP2, ATSPS4F, EMB1241, AT1G57906, AT5G23405, AT2G16460, AT3G14410, AT3G21933, AT2G46690, AT2G44360, AT5G51650, AT1G36920, PPCK1, AHP3, AT1G22060, AT1G55100, AT4G31740, PUCHI, AT2G07687, AT5G59990, AT4G18220, AT2G32520, AT4G17390, PSAN,
MES1, AT5G02550, AT5G46013, AT1G09730, ATHM3, BAG6, TAS3b, GlcNAc1pUT1, AT1G72010, AT1G28100, MIR160c, CASP3, IP5PI, CIPK22, MES3, CDC20.2, AT5G67120, AT5G01990, ABCC4, PKP-BETA1, CRK18, MIR160b, VEL2, AT1G80060, AT2G18090,
AT2G38600, AT1G42460, AT1G76570, AT2G34020, ELF3, AT3G17580, J2, AT1G63820, SPL11, DUF9, AT1G78170, AT2G23960, ARFA1D, AGP21, AT5G56610, AT4G24290, AT2G04050, AT3G05230, AT1G47395, VPS28-1, AT3G06070, AT5G16420, AT1G74240, RWA1, AT2G38370,
AT2G05632, AT1G72960, AT3G11580, AT1G24350, AT2G39795, AT2G11240, AT5G45760, PARVUS, AT1G61890, MSRB2, NHL3, AT4G06612, AT2G28360, HPR3, ATSAC1B, AT5G38437, AT1G09130, AT3G30875, AT5G45540, AT2G43465, AT4G29560, AT5G66500, AT2G01372, AT1G67280, KUF1,
AT1G60990, AT5G49410, AT5G51880, TAFII59, AT1G56390, AT5G43790, AT4G07940, AT5G62150, GL3, AT2G32000, AT5G09462, DPMS3, AT2G45820, AT4G02190, LAX3, AT3G24480, AT1G68380, AT1G27260, AT4G15830, AT5G25050, AT5G40600, AT1G66245, AT1G75920, AT4G26220, AT5G18250,
AT1G47370, AT5G65207, AT3G56250, AT1G07550, DGR1, AT3G17750, AT1G12015, AT2G15710, BPA1, AT2G01275, AT2G04235, AT3G20541, SSL3, AT2G29260, AT4G13960, HMA5, AUR1, GID1B, AT1G69360, AT1G02620, AT5G60370, AT4G01990, LpxB, AT3G62070, AT1G56612,
GATA23, TBL43, PDE331, ATAUX2-11, AT2G23230, POK, AT4G27740, AT4G09040, AT2G40480, UBP26, AT2G37480, AT1G45332, AT1G45760, AT5G12070, AT3G57990, ENGase85A, AT4G19830, AT1G28260, AT3G59930, BZO1, NUP155, PKS1, AT5G12110, AT1G49170, AT3G30170,
AT1G79240, GOS12, AT2G36792, AT4G11040, AT5G28545, AT4G28397, MOR1, AT3G14780, CDL1, PIP2;8, MES12, AT1G11940, AT2G18070, AT3G60590, AT5G03580, PRX52, UVR8, OMR1, AT3G33572, SHB, AT2G16900, E1 ALPHA, AT4G35110, AT2G31110, AT2G22730,
AT1G35780, GT-1, AT1G11820, AT1G24600, LHT7, MEF21, AT1G80580, AT5G15010, AT4G16915, AT4G14620, AT1G36510, EFR, AT5G53640, AT2G24140, AT5G54300, AT5G57181, AT5G28495, AT1G58070, RD21A, HB20, AS1, AT5G58110, AT3G05727, AT1G13030, AT3G02070,
AT1G21730, CTR1, emb1974, AT1G52360, AT3G01860, HHP2, GSTU13, MSH3, AT3G08890, AT3G06770, AT5G67140, AT5G48500, G6PD1, HPT1, AT4G18380, AT2G23880, CDT1, AT4G17590, AT4G15650, RHL1, PGR3, AT5G21222, AT1G07300, AT3G59765, AT5G63820,
AT2G22955, AT3G49307, AT2G13300, AT5G19960, RHA1B, AT3G22490, p24delta5, AT1G25390, LSH4, AT5G18650, AT3G43146, ABF1, AT5G24180, AT1G42130, MYB7, NPY4, AT1G31850, AT5G12150, AT5G52270, ATRBP45C, ARA6, FBR12, AT3G09385, AT1G03740, MLO2,
WAK3, AT4G09770, PIP1B, UBP16, AT1G50930, AT1G15370, AT2G44065, TOE2, AT5G59390, AT2G46900, NRPB8B, AT2G14690, GID1C, AT4G35080, MLH3, AT1G64295, AT2G44830, AT5G17850, AT2G20724, ATB BETA, AT5G29026, ABCA11, AT3G06590, CAT2, CASP,
AT4G10200, AT1G01305, VPS24.2, RAN4, AT1G02490, AT1G77610, AT1G08050, HVA22E, AT2G19160, MTO2, AT1G05640, AT1G25230, ZPR3, OFP6, AT2G21130, AT3G03670, AT4G37250, VIT1, AT4G27590, AT2G25950, CYP76C6, MEE13, AT5G22550, AT1G31990, AT1G12720,
AT5G03330, AT1G34095, AT3G31420, AT3G17260, VLN1, AT3G09120, AT3G54390, AT5G24080, PnsB4, AT1G69950, AT3G58760, AT3G51940, MSL10, AT5G40910, AT5G37330, AT2G34190, AT3G45550, AT3G51130, TGA9, AT5G08430, PTI1-4, AT5G56865, CAS1, MIR824, RDR2,
AT2G32020, AT5G56960, UGT72E2, AT3G46086, AT3G47380, emb2742, AT4G09640, LCR85, AT2G44130, AT5G50340, AT1G29090, GSL03, AT5G23370, AT3G52561, TMT1, AT4G13070, HK1, AT5G13250, AT1G28007, GDU5, CLE19, AT5G46610, HEC3, AT2G21640, AMS,
AT2G05985, AT1G66100, AT3G58800, AT4G16770, BBX21, AT5G24840, SPX4, DMP2, AT3G15518, AT1G10610, PERK1, AT3G12100, TPPI, COPT4, PHOS32, AT4G08750, ULP1B, AT3G32475, AT1G66760, AT4G25400, AT1G25400, AT3G54550, AT2G36340, AT4G31620, AT3G11860,
PHT4;5, AT4G39780, AT1G68238, GulLO2, AT4G11950, AT1G19560, AT1G55650, DRM2, AT4G22290, AT5G03495, NUDX27, AT5G17900, AT2G27130, AT5G11960, RHD1, NAPRT2, AT2G37730, AT5G49350, SDD1, ABCI14, PP2-A9, AT1G58050, PSD3, AT4G05581, AT4G08190,
PA200, ABCG1, AT5G14370, MTR4, VTE5, HSP17.4, ARPC4, ACBP5, AT3G59510, AT2G40400, AT1G12020, AT5G41190, AT4G23120, AT2G02570, AT5G37560, AT1G33709, AT5G01250, MSS1, AT3G07280, AT3G51560, TET6, FH8, RBP31, BAM3, ANAC026,
AAP3, AT1G66480, HMGS, AT1G05070, AT5G19165, AT1G20735, GSTU26, GSTF11, AT2G36485, AT5G10990, AT1G70180, AT5G23350, AT4G22505, AT5G62890, AT5G64341, AT1G65050, AT1G42580, EDA5, NRT1.5, AT1G57690, PI, AT1G18360, AT4G03063, AT2G20330, SP1L5,
SWEET9, SIB1, PRMT4B, ROXY1, AT3G44955, BRG1, AT2G16990, AT4G15240, AT2G37100, AT5G62780, LBD11, AT3G56050, AT3G12835, AT3G20898, AT4G18815, SMC2, FBA5, CYP98A9, AT1G08165, AT1G33680, AT4G15020, CID13, LEP, OTS2, AT5G46500,
AT5G61110, AT4G16330, AT1G32890, AT3G54500, AT1G19030, AtCaN2, PPa5, GSL10, ABA4, AT1G70550, AT5G28605, TRM14, AT3G22723, AT3G17560, AT3G42545, FKF1, BGAL3, CUC3, AT1G57610, LCR43, AT5G10980, AT5G42677, BLH2, AT2G36402, AT4G38660,
AT1G75891, GSNAP, ECS1, GTG2, DRP5A, AT1G79420, AT4G17780, AT1G33100, SWEET12, AT2G33400, AT2G35570, MNS3, AT5G27800, AT3G42656, LSM3B, AT1G70780, CYP78A8, ALDH2C4, ELF4-L2, AT4G15775, AT1G50450, AT2G03240, AT4G28940, AT2G41480, AT1G19130,
AT5G05720, AT4G15730, EBS3, AT4G28380, AT3G46110, AT3G24360, DAF1, AT3G18280, RGLG2, AT3G26614, FAR8, AT5G58495, AT1G52600, AT3G43980, AT5G04680, CNX2, AT1G68820, AT2G33170, AT4G19440, IRE1A, AT3G32445, AT5G18407, RNR2A, CYL1, AT1G43770,
AT2G25312, QWRF4, AT3G44980, FUT13, AT1G21920, ALD1, Phox1, RR2, AT5G60160, AT3G15300, MIR417, KAN2, AT5G02930, LACS1, AT5G38035, TIM10, QSOX1, AAP8, AT3G56830, AT4G20830, AT3G04840, AT2G27420, sks18, AT1G63060, AT5G05420,
AT1G51645, AT3G07310, AT4G24060, AT1G19835, AT3G57500, DAC, BIP3, AT1G53560, WRKY39, AT3G23633, AT5G43535, AT2G40316, AT1G69400, J8, AT1G78910, GORK, AT3G56760, ABCB1, AT2G07791, AT5G41640, AT1G49490, AT1G12100, AT5G15022, EB1B, AT1G11660,
AT2G05812, AT3G54200, iqd21, AT5G01365, AT5G29054, AT1G74205, HSFB4, AT3G13250, SDN1, AT3G06435, RAD9, CCA1, AT4G04290, AT1G21000, CORI3, AT3G55720, AT1G64235, AT1G19470, AT2G24310, AT3G62400, AT4G36170, DFL1, AT4G24420, AT5G63700, PXMT1,
AT3G24465, AT1G43000, ABCG39, AT3G04490, AT1G76190, AT1G22040, AT2G39650, AT1G06500, AT5G08220, AT4G23740, AT1G78010, MYB22, LOG8, AT4G17070, AT1G30780, AT3G48900, LTP12, AT2G43880, PSY1R, AT3G12590, KCS5, AT3G44100, AXS1, AT5G58920, AT1G26970,
BBX31, GH3.9, AT5G35540, SK21, AT5G09850, GPAT6, AT2G24470, AT2G35250, AT3G14260, AT1G53180, PAL2, HA2, AT5G65300, SQE6, PUB22, AT5G44090, ARF17, AT3G56520, SAHH2, XTH26, SULTR3;4, AT3G16180, AT3G30391, CSY2, AT5G04920,
ENODL15, AT3G62529, AT5G49790, AT1G15840, AT5G58300, SVR7, ALPHA DOX2, CYP716A1, MAPKKK16, AT5G63960, AT1G16790, DAYSLEEPER, AT1G05920, CDC20.4, ELO1, ORC3, SEP1, AT3G49720, AT3G50640, AT5G02580, TRM12, AT2G28460, AT1G32470, AT5G06805, AT2G05294,
AT1G54020, AT3G03150, AT4G10890, AT1G50630, CRF3, AT2G27680, AT1G74140, TUB2, NFU1, AT5G24340, PTAC4, LUH, AT5G20860, AT1G66180, KUOX1, SDF2, AT4G10630, EXLB1, CaS, AT5G13225, AT2G25130, AT3G30393, AT4G38080, AT1G33855, AT4G06636,
BAS, Erv1, MRH6, UBQ10, AT5G61300, AT1G23620, PAA1, TRM20, AT4G15700, AT2G12060, AT1G13230, AT5G28637, AT5G41760, AT3G03776, AT4G02200, AT1G02540, AT5G32616, AT5G13655, AFO, AT2G26390, AT1G25300, AT3G22340, AT2G02870, AT5G44170, AT1G64450,
AT1G78995, AT5G59360, AT1G79990, EMB2765, AT3G24240, BLH4, AT1G44740, AT3G05170, UMAMIT33, ARLA1A, AT3G07010, AT2G16050, AT3G05220, AT5G35525, PAP10, AT5G53880, AT4G08510, AT3G11420, AT5G05670, AT5G52410, AT3G12981, AT3G07090, MIR407, AT3G51150, AT3G28810,
AT3G06390, AT5G03360, WOX14, AT1G15740, UMAMIT8, MEMB11, AT2G41800, TBL22, AT4G18630, AT5G40470, AT3G44220, AT3G21295, RFR1, AT2G42990, AT4G33690, PDIL5-3, RUL1, HVA22D, AT3G46186, AT5G17680, LBD15, AT3G43670, TIM50, SULTR4;2, AT2G23950,
AT4G34380, AT3G18050, LCR15, DL1D, AT2G05920, AT3G61389, AT1G64620, AT5G35965, PUM5, AT5G35810, AT3G30848, AT2G34360, AT3G02900, SFR2, AT4G26095, AGP18, CYP78A5, AT4G17370, EP3, AT3G30859, AT4G07800, CYP86A2, GLX2-5, IDH-VI, AT5G65880,
NTRA, AT4G38810, AT3G06670, AT4G20760, HB25, ST4A, POR C, CIPK20, ABCB6, AT5G38975, AT5G10160, AT5G46620, AT5G28450, RPH1, HIS4, AT1G22120, SIP1, GSTU3, MAKR2, TOC120, AT5G67630, AOC3, YUC1, TPS1, AT5G65470,
AT4G00893, TRM23, CASP5, PERK14, MAG1, AT3G26470, AT3G25190, AT3G51580, AT2G05150, CPK29, LHT1, AT4G29980, AT1G78450, AGT3, AT3G54750, AT2G14900, AT3G15690, AT5G28910, XYP2, AT1G66852, EXPA17, AT4G03460, AT3G02220, AT5G50130, AT1G34904,
AT1G76700, AT1G70770, GATA13, AT5G44950, AT3G30831, MEE62, PSB29, RAC2, AT2G28590, AT5G37940, AT5G22760, AT1G71900, AT4G10695, AT2G21780, AT3G59068, RL2, AT4G05260, AT2G01210, AT3G56277, AT4G10550, IDD5, AT5G38396, AL6, AT3G11385, DiT1,
AT2G22620, AT1G30974, AT5G35657, AT3G21080, FUS3, AT4G16748, AT3G25660, AT3G19085, SAP, AT1G27752, AT1G19930, AT2G19385, AT1G35210, AT1G18770, AT3G57820, NdhL, AT2G15720, AT1G22630, AT1G69526, MLO13, AT5G49465, AT2G41050, ESD4, AT5G12910, AT5G10580,
AT2G19310, AT5G34847, MYB107, AT5G44582, AT1G36050, AT5G26620, bZIP2, AT2G19210, AT2G05580, NDA2, AT5G22780, AT5G54480, AT1G15450, AT1G58025, AT4G30993, ATHB13, AT5G61590, AT3G29773, SUT4, AT4G02340, AT1G55700, CPI1, AT4G26710, AT2G17110, AT3G13310,
AT2G22760, AT5G56050, AT5G16060, AT5G48710, AT1G14330, PUM2, UBP27, AT3G51950, TRM17, AT4G32000, AT2G15610, AT4G33700, AT4G37180, ASP4, AT4G32350, AT5G40800, PME3, AT1G16760, PEN1, AT4G07786, AT4G20970, ORP2A, AT5G62576, AT1G34530, AT1G80133,
BZIP61, AT1G65940, AT1G70270, AT4G18460, MAC3A, WRKY14, XBCP3, NERD, AT1G67325, PMEPCRF, EXO84B, AT2G39210, AT1G36970, AT3G63006, AT4G27250, AT1G10750, MYC4, AT1G43763, GH9B18, LCR67, MIR167a, AT1G25240, GRP3S, AT5G32825, EMB269,
PEPKR2, AT5G12320, APT2, FEZ, mSFC1, AT5G24740, AT2G29995, AT5G35050, AT5G10570, NTMC2T2.1, AT5G50290, EDA24, AT3G27886, DL1E, AT4G39280, AT4G31660, BETA-OHASE 2, AT5G11760, AGP5, NF-YC8, AT1G60320, EDR2, VATG3, RLP11, AT4G21950,
LBD5, ATSDI1, CES101, AT5G32654, AT5G34865, DEG14, TCP20, FUT9, AT5G09430, AT1G54410, AT2G26050, AT3G29650, CBF4, AT1G60060, AT5G27889, AT5G35475, NF-YB10, AT5G35720, NEK1, AT4G14345, AT3G28705, TOC64-V, AT5G46550, AT1G33835, RTFL8,
RPN10, AT1G55550, AT5G40980, WOX11, AT2G10975, AT4G16050, AT4G37100, AT5G06130, ENODL16, EDA31, AT4G10390, AT4G19150, AT1G51035, AT4G31330, AT5G57340, ZFP4, ATMAP65-6, AT1G54820, AT4G17565, AT5G67460, AT5G43960, AT3G56590, AT5G25000, AT1G47940, AT4G01600,
SFP1, CCB3, AT1G16022, BCAT3, CAMBP25, AT3G63052, AT3G57800, AT2G40500, ABCC12, AT2G32820, AT1G21327, AT5G39770, AT2G31700, AT5G66070, EBP, AT3G03730, AT3G56470, HB-7, AT4G33740, AT2G14630, AT4G22060, AT1G70985, TPST, SHOC1, AT4G13264,
AT5G50805, ATS1, MMZ3, AT2G10420, AGO10, SNRK2-8, AT4G26210, AT1G55800, AT1G79720, AT3G29120, AT5G07310, AT1G41820, AT4G03010, RBL14, AT5G12470, AT1G05310, AT1G69300, AT1G52540, AT3G24460, AT1G15940, CGL1, TPL, RCD1, AT2G01410, AT5G03180,
SCAMP3, PMAT1, AT1G31840, AT2G31130, RLK1, PKR2, AT2G13840, AT4G09430, AT3G55240, AT1G33300, AT4G18150, AT3G57710, NAC3, MLO9, AT2G42360, AT2G17060, AT4G22520, AT1G30473, AT2G16270, IQD7, AT3G02080, ETL1, AT5G08695, AT3G42780, ADK1,
AT5G35430, AT1G76270, AT1G63660, BZS1, AT5G37980, PDAT, AT5G57625, AT1G64760, AT3G05327, AT1G09195, AT1G01840, MIR159a, AT1G27110, GAUT1, AT3G43833, AT1G24577, MYB15, AT5G38440, AT3G59350, PDC3, AT2G21220, FPF1, AT3G25200, AT2G39850, AT1G76660,
AT4G09432, AT3G01060, PAPP2C, AT5G56060, RPF3, AT5G60580, AT5G18190, MYB65, PRAF1, AT5G05650, AT5G59662, AT3G48180, AT1G10020, AT3G56870, AT2G04360, UBC11, NTMC2T6.2, AT1G48150, AT1G67690, AT4G00165, BBX30, AT5G44500, TCH2, AT5G33270, AT4G36750,
AT1G46624, NRPD1A, AT5G55420, PBE1, AT3G29078, MIR160a, AT1G76250, AT4G23895, AT1G36950, AT3G15040, SIM, AT5G56570, AT4G08910, BOP2, AT1G48060, AT5G64850, AT5G28885, TIP2, AT1G50410, AT4G08275, AT2G13440, AT5G57126, AT5G60670, AT5G35450, AT3G43170,
AT3G10330, AT5G49700, AT3G50540, ABCC1, TTL, AT3G15650, AT3G58330, RRTF1, AT4G04150, AT1G41850, AT1G58055, AT5G07710, AT1G13940, AT3G45730, AT3G60200, AT3G49140, AT1G04900, RFC1, SEC10, AT3G57930, AT5G37570, AT5G19060, ATML1, UGT73D1, AT1G01115,
ABCA7, AT5G57060, RABA4C, AT1G22110, M17, MKP1, AT1G34770, UBP5, AT2G10570, AT1G19840, AT1G69650, AGG3, AT5G47928, AT2G04675, AT5G59260, AT2G01580, AT3G09375, HCF106, AT5G35555, AT5G53680, AT5G41120, AT1G36280, MBD02, CYP81F3, AT4G07540,
AT2G13295, CRR42, IQD29, AT1G06475, CYCP4;1, AT1G24420, PRXR1, MIR858a, AT3G42792, SPA4, XIC, AT4G37550, AT3G59440, AT4G36470, SEP4, LPLAT2, PRP40C, AT4G31115, AT1G68490, HK5, AT5G16360, AT5G29807, EIR1, AT4G36150, AT5G16200,
YSL1, AT2G21210, SPK1, AT1G60180, AR791, CYP72C1, AT2G28140, GUS3, AT5G15750, RPL5B, AT1G53040, OFP2, RGLG4, AT3G27968, AT5G15845, AT3G19030, POP1, AT5G11500, AT1G17960, PFI, AT1G78500, SUVH1, AT2G16385, AT5G48610, AT1G61095,
AT2G44850, AT2G47740, PHT1;8, AT3G26910, AT1G57780, AT3G47570, JAL23, AT4G10700, AT5G03668, UBP14, RP1, AT1G31175, MC6, CSLC5, HYP1, CSP3, AT2G01130, PIP5K3, AT3G50755, AT1G52460, CcdA, AT5G16567, XTH31, PFD6, AT1G75800,
PAD4, Fh5, AT4G22160, GulLO7, AT5G40970, PDF1.5, CMT2, AT5G67090, AT1G21300, SSL1, MYB81, AT1G21530, EMB3011, EXPA14, AT3G06240, AT5G02570, ECT1, AP3, AT4G22190, AT5G42730, AT4G27435, AT5G48800, AT3G60490, KEA1, AT5G49680,
AT4G21216, RABG3d, WOX5, AT5G16880, AT3G28690, AT1G61650, AT3G05640, AT3G48390, AT1G57790, LOX4, AT4G04655, AT2G10940, MUM2, AT2G24545, HB23, AT5G04670, AT5G61345, SMO2-2, AT5G12085, AT3G29075, AT1G35513, AT1G55430, AT1G52440, MSR1, MIZ1,
EMB1444, CRF11, LpxD2, AT4G14301, SHOT1, ASA1, AT4G39900, AT5G04780, LEW1, AT2G30320, AT1G78250, AT3G30819, PLP8, AT4G08035, AT4G10613, YAB5, AT2G26210, AT1G80520, ITPK4, AT1G07850, AT5G49525, AT3G13672, AT1G43910, AT5G49950, AT1G13920,
AT2G20723, AT2G18630, AT2G25220, AT1G52820, AT5G45500, AT5G56369, AT5G23400, CIP1, AT5G22860
